Organism: Homo sapiens
Source: Enrichr library Rare Diseases GeneRIF ARCHS4 Predictions
Set type: genes associated with a disease
Resource: https://www.ncbi.nlm.nih.gov/gene/about-generif

Genes (200):
SKIDA1 UBXN7 ADGRL2 RCOR2 MCM7 CDC25A TIMELESS SMARCD1 TTC3 TOP2B HDAC2 IGDCC3 SRCAP HMGN1 CCDC14 RCN2 MCM4 DPYSL5 ADD2 CNTFR RBM25 KHDRBS1 HNRNPA0 CPSF6 EP400
PTPRS BCL7A HNRNPR HP1BP3 N4BP2 TOPBP1 CEP170 NIPSNAP1 ZKSCAN2 HNRNPA1 LMNB1 SMC3 HNRNPK YWHAE TNRC6A CKAP5 SFPQ SON QSER1 ZNF738 LRRN1 CCNF EHMT1 CRMP1 ENAH
PHIP SALL1 CHD4 MACROH2A2 DPYSL3 EFS SMARCC2 RFX7 TRIM24 PTBP2 POGZ CDH2 ZIC2 NAP1L1 SCAF4 PGAP1 SOX12 FANCI HMGB1 ZNF462 EP300 MKI67 ATAT1 CBX5 IGF2BP3
DBN1 CBX2 YLPM1 ZNF618 MAGED4B HCFC1 PRRC2A NKAIN1 SALL2 FUBP1 SP8 NASP EHMT2 HNRNPA2B1 SOX1 NINL NREP SMC4 ZNF714 SOX21 SMARCC1 DDX11 POU2F1 TUBB2B ARID1A
ACVR2B SNRNP200 DROSHA TCERG1 KDM5B SREBF2 HNRNPC TFDP2 MPHOSPH9 PRRC2B IGF2BP1 PNISR CENPV CAPRIN1 FBN3 DPYSL4 ZMYM3 PHF21B TOP2A TICRR KMT2A ILF3 NSD1 PCDHB2 MYEF2
TUBB3 PRPF8 STRBP GINS1 HNRNPA3 TUBA1A MSI2 EZH2 PAICS TCF3 DHX15 MYH10 PCDH11X ZBTB12 FZD3 CBX1 BCL9 HNRNPD SRRM2 ATF7IP KDM1A CRACD PRR12 KLHL23 HMGB3
HNRNPU SMARCA4 ZIC5 PSIP1 RCC2 NKTR DHFR CCNJ TMPO PRR36 ZBED4 GGA2 GREB1L CHD7 CNTNAP2 FNBP1L FUS TUT4 XRCC5 NSD2 MARCKSL1 POLE VANGL2 MEX3A DRAXIN
HNRNPH3 ZNF423 AUTS2 HNRNPDL PATZ1 SMARCA5 MDK MAP2 SUGP2 NONO SDK2 PARP1 GTF2I KHSRP TUBB TET1 ZRANB2 ARID3B TMSB15A ST8SIA2 TIA1 HACD3 TRRAP RBMX ZNF609

Set: Borjeson-Forssman-Lehmann syndrome
